PD083792
Homo sapiens, Probes & Drugs

Targets (4):
- AURKA (aurora kinase A): biochemical pActivity 6.39
- CDK2 (cyclin dependent kinase 2): biochemical pActivity 7.12
- MAPK1 (mitogen-activated protein kinase 1): biochemical pActivity 8.3
- GSK3B (glycogen synthase kinase 3 beta): biochemical pActivity 5.96
